Organism: Saccharomyces cerevisiae S288C
Source: Gene Ontology annotations
Aspect: molecular function
Evidence codes: IBA biological aspect of ancestor; IDA direct assay; NAS non-traceable author statement

Genes annotated directly (2):
- RAI1 (decapping nuclease): enables, IDA PMID:20802481; IBA
- DXO1 (Dxo1p): enables, IBA

Complexes and other annotated entities (3):
- DCS1 decapping scavenger complex: enables, IDA PMID:22985415
- RAT1-RAI1 RNA polymerase II termination complex: enables, IDA PMID:25722373
- LAS1 RNA processome complex: enables, NAS PMID:26638174

GO term: mRNA 5'-diphosphatase activity
Catalysis of the removal of a 5' terminal diphosphate from the 5'-triphosphate end of an mRNA, leaving a 5'-monophosphate end.
Identifier: GO:0034353
Parent terms: is a polynucleotide 5'-phosphatase activity; is a pyrophosphatase activity; is a catalytic activity, acting on RNA
